zonula adherens (GO:0005915)
Drosophila melanogaster, FlyEnrichr library GO Cellular Component 2018

Set type: genes annotated to a Gene Ontology cellular component

Genes (10):
Sec6, Zasp52, cno, shg, baz, Girdin, alpha-Cat, arm, ex, yrt
